Organism: Homo sapiens
Source: Alliance of Genome Resources disease annotations
Evidence codes: IAGP association of genotype and phenotype; IDA direct assay; IEP expression pattern

Associated genes (6):
- BPTF (bromodomain PHD finger transcription factor): implicated, IAGP
- FGF2 (fibroblast growth factor 2): implicated, IDA PMID:14517397
- FGFR2 (fibroblast growth factor receptor 2): marker, IEP PMID:18804962
- IL32 (interleukin 32): marker, IEP PMID:29037857
- IL6 (interleukin 6): implicated, IAGP
- KIR3DS1 (killer cell immunoglobulin like receptor, three Ig domains and short cytoplasmic tail 1): implicated, IAGP PMID:26268853

Disease: Kaposi's sarcoma
A connective tissue cancer that derives from lymphatic endothelium, and derives from spindle cells, results in formation of vascular channels that fill with blood cells, has material basis in Human herpesvirus 8 (Rhadinovirus humangamma8).
Identifier: DOID:8632
Synonyms: Kaposi sarcoma; Kaposis sarcoma; multiple idiopathic pigmented hemangiosarcoma
Parent terms: is a sarcoma; is a connective tissue cancer; is a Herpesviridae Infections; is a Vascular Tissue Neoplasms
